Penicillin G
Homo sapiens, Harmonizome dataset HMDB Metabolites of Enzymes

Link: http://www.hmdb.ca/metabolites/HMDB15186
Set type: metabolite
Association: protein-metabolite associations by manual literature curation
Measurement: association by literature curation

Genes (10):
SLC22A5, SLC15A1, SLCO3A1, SLC15A2, SLC22A11, SLC22A4, SLC22A6, SLCO4A1, SLCO1B1, SLCO2B1
